Gene list: abnormality of the bladder
Species: Homo sapiens
Database: Harmonizome dataset HPO Gene-Disease Associations
Description: An abnormality of the urinary bladder. (Human Phenotype Ontology, HP_0000014)
Link: http://compbio.charite.de/hpoweb/showterm?id=HP:0000014
Set type: phenotype
Association: gene-phenotype associations by mapping disease genes to disease phenotypes
Measurement: association by data aggregation

Genes (144):
PAX2, UFD1, TBL2, ATL1, PIGA, ALS2, SLC5A2, DLG3, SACS, NPHP3, SPG7, SIX5, SMC3, TTR, PIGN, RETREG1, GBE1, ATP7A, SALL4, STAMBP, GTF2IRD1, EXT1, ABCD1, HIRA, PINK1,
HDAC8, ELN, ARVCF, ATXN10, UPB1, MARS2, HMBS, LIMK1, COMT, HPSE2, SMC1A, WASHC5, RPL11, GATA3, EFEMP2, MNX1, NIPBL, SEMA3E, LTBP4, GTF2I, PEPD, FLNA, MBTPS2, BAZ1B, SPG11,
ATXN2, TP63, ACTG2, KANSL1, MKKS, RECQL4, GJA1, PIGO, LRIG2, CCBE1, CYP7B1, RTN2, STRA6, AQP2, KCNJ10, CCNQ, SOX17, ATRX, TNXB, ZFYVE26, EYA1, HOXA13, NOTCH3, TBP, AVPR2,
AUH, ARSA, ASXL1, ALMS1, DDHD2, ROBO2, GBA2, NIPA1, CHRM3, HEXB, COL5A2, GJC2, CLIP2, ATXN3, COL18A1, SETBP1, RFC2, TRPV4, IGHMBP2, HTRA1, RAD21, FAM20A, PANK2, MKS1, HOXD13,
COL3A1, SPAST, FMR1, VANGL1, SALL1, EHMT1, TRPS1, TBX1, VANGL2, TYROBP, FA2H, FBLN5, RARB, CHD7, B4GALNT1, ATXN1, PLOD1, DBH, SIX1, KIF1A, FGFR2, PSAP, JAG1, WFS1, FUZ,
COL5A1, REEP1, COL1A1, SLC9A6, SLC20A2, SHANK3, AP5Z1, FKBP14, FLVCR1, KIF5A, PRNP, POR, GP1BB, TREM2, ARNT2, HSPD1, ZNF592, CHMP2B, REEP2
